Organism: Schizosaccharomyces pombe
Source: Gene Ontology annotations
Aspect: molecular function
Evidence codes: IBA biological aspect of ancestor

Genes annotated directly (1):
- atd3: enables, IBA

GO term: 4-trimethylammoniobutyraldehyde dehydrogenase (NAD+) activity
Catalysis of the reaction: 4-(trimethylamino)butanal + NAD+ + H2O = 4-(trimethylamino)butanoate + NADH + 2 H+.
Identifier: GO:0047105
Parent terms: is a aldehyde dehydrogenase (NAD+) activity
